# Meier-Gorlin syndrome

Organism: Homo sapiens
Source: Comparative Toxicogenomics Database

Marker or mechanism genes (7):
- CDC45 (cell division cycle 45): OMIM 617063
- ORC1 (origin recognition complex subunit 1): PMID 21358632
- ORC6 (origin recognition complex subunit 6): PMID 21358632
- GMNN (geminin DNA replication inhibitor): OMIM 616835
- CDT1 (chromatin licensing and DNA replication factor 1): PMID 21358632
- CDC6 (cell division cycle 6): PMID 21358632
- ORC4 (origin recognition complex subunit 4): PMID 21358631, 21358632

Identifier: MESH:C538012
